# dermal-epidermal separation

Organism: Mus musculus
Source: Mouse Genome Informatics, Mammalian Phenotype annotations of single-gene genotypes

the appearance of gaps or clefts in the normally continuous junctional interface between the dermis and epidermis

Genes whose perturbation gives this phenotype (9):
- Lamc2 (laminin, gamma 2): Lamc2<tm1Uit>/Lamc2<tm1Uit> PMID:14632187; Lamc2<jeb>/Lamc2<jeb> PMID:20336083; Lamc2<jeb>/Lamc2<tm1Uit> PMID:20336083; 1 more
- Dsp (desmoplakin): Dsp<rul>/Dsp<rul> PMID:25659760
- Col7a1 (collagen, type VII, alpha 1): Col7a1<tm1Lbt>/Col7a1<tm1Lbt> PMID:18382769; Col7a1<tm1Uit>/Col7a1<tm1Uit> PMID:19893033
- Plec (plectin): Plec<tm7.1Gwi>/Plec<tm7.1Gwi> PMID:22144912; Plec<tm7.1Gwi>/Plec<+> PMID:22144912
- Ahdc1 (AT hook, DNA binding motif, containing 1): Ahdc1<em#Oro>/? PMID:35585237
- Itgb4 (integrin beta 4): Itgb4<tm1Fgg>/Itgb4<tm1Fgg> PMID:9670011; Itgb4<tm1Efu>/Itgb4<tm1Efu> PMID:8707838; Itgb4<tm1Son>/Itgb4<tm1Son> PMID:8673140
- Trp63 (transformation related protein 63): Trp63<tm2.2Elrf>/Trp63<tm2.2Elrf> PMID:24449888
- Lamb3 (laminin, beta 3): Lamb3<IAP>/Lamb3<IAP> PMID:9271670
- Col17a1 (collagen, type XVII, alpha 1): Col17a1<em8Dcr>/Col17a1<em8Dcr> PMID:37796769

Identifier: MP:0011160
Parent terms: is a abnormal epidermal-dermal junction morphology
